Set: TG(18:1(9Z)/18:1(11Z)/20:2n6)
Species: Homo sapiens
Database: Harmonizome dataset HMDB Metabolites of Enzymes
Link: http://www.hmdb.ca/metabolites/HMDB49888
Set type: metabolite
Association: protein-metabolite associations by manual literature curation
Measurement: association by literature curation

Genes (34):
APOA1, APOA4, APOA5, APOB, APOC3, APOE, CD36, CEL, CES1, CETP, CPT1A, CPT1B, CPT2, DGAT1, DGAT2, LIPA, LIPC, LIPE, LIPF, LIPG, LPL, MGLL, MOGAT1, MOGAT2, MOGAT3,
MTTP, P4HB, PLB1, PNLIP, PNLIPRP1, PNLIPRP2, PNPLA3, PNPLA4, SLC27A1
